# Sevoflurane

Organism: Homo sapiens
Source: Harmonizome dataset HMDB Metabolites of Enzymes
Set type: metabolite
Association: protein-metabolite associations by manual literature curation
Measurement: association by literature curation

An ether compound having fluoromethyl and 1,1,1,3,3,3-hexafluoroisopropyl as the two alkyl groups. (Chemical Entities of Biological Interest Ontology, CHEBI_9130)

Genes (10):
- ATP2C1 (ATPase secretory pathway Ca2+ transporting 1)
- ATP5F1D (ATP synthase F1 subunit delta)
- CYP2A6 (cytochrome P450 family 2 subfamily A member 6)
- CYP2B6 (cytochrome P450 family 2 subfamily B member 6)
- CYP2E1 (cytochrome P450 family 2 subfamily E member 1)
- CYP3A4 (cytochrome P450 family 3 subfamily A member 4)
- GABRA1 (gamma-aminobutyric acid type A receptor subunit alpha1)
- GLRA1 (glycine receptor alpha 1)
- GRIA1 (glutamate ionotropic receptor AMPA type subunit 1)
- KCNA1 (potassium voltage-gated channel subfamily A member 1)

Link: http://www.hmdb.ca/metabolites/HMDB15366
